Organism: Homo sapiens
Source: Human Phenotype Ontology gene annotations

Genes with this phenotype in their diseases (12):
- HSD11B2 (hydroxysteroid 11-beta dehydrogenase 2): apparent mineralocorticoid excess (OMIM:218030)
- SLC26A3 (solute carrier family 26 member 3): congenital secretory chloride diarrhea 1 (OMIM:214700)
- CACNA1D (calcium voltage-gated channel subunit alpha1 D): Primary hyperaldosteronism-seizures-neurological abnormalities syndrome (ORPHA:369929, frequent); aldosterone-producing adenoma with seizures and neurological abnormalities (OMIM:615474, 1/2)
- KCNJ10 (potassium inwardly rectifying channel subfamily J member 10): EAST syndrome (ORPHA:199343, very frequent)
- CLCNKB (chloride voltage-gated channel Kb): Gitelman syndrome (ORPHA:358, occasional)
- SLC12A3 (solute carrier family 12 member 3): Gitelman syndrome (ORPHA:358, occasional)
- SCNN1A (sodium channel epithelial 1 subunit alpha): Liddle syndrome 3 (OMIM:618126, 2/2)
- KCNJ5 (potassium inwardly rectifying channel subfamily J member 5): Familial hyperaldosteronism type III (ORPHA:251274, occasional)
- CLCN2 (chloride voltage-gated channel 2): Familial hyperaldosteronism type II (ORPHA:404, occasional)
- NR3C1 (nuclear receptor subfamily 3 group C member 1): glucocorticoid resistance (OMIM:615962); Generalized glucocorticoid resistance syndrome (ORPHA:786, frequent)
- SCNN1G (sodium channel epithelial 1 subunit gamma): Liddle syndrome 2 (OMIM:618114, 1/1)
- NARS2 (asparaginyl-tRNA synthetase 2, mitochondrial): combined oxidative phosphorylation defect type 24 (OMIM:616239)

Further genes annotated to more specific terms (8):
ATP6V1B1 BSND CLCNKA SLC12A1 IKZF1 RRAGD KCNJ1 HLA-B

Phenotype: Metabolic alkalosis
Metabolic alkalosis is defined as a disease state where the pH is elevated to greater than 7.45 secondary to some metabolic process.
Identifier: HP:0200114
Parent terms: is a Alkalosis
Child terms with annotated genes: Hypokalemic metabolic alkalosis (11)
